Transcription factor: FOS (Fos proto-oncogene, AP-1 transcription factor subunit)
Species: Homo sapiens
Database: TransmiR v3, literature

Activated microRNAs (11):
- hsa-mir-130b: MHH-ES1, ChIP; PMID 28748534
- hsa-mir-15: HEK-293T;amniotic epithelial cells, EMSA, ChIP, Luciferase reporter assay; PMID 30753902
- hsa-mir-155: HEK-293T, ChIP, Luciferase reporter assay; PMID 36284455
- hsa-mir-16: HEK-293T;amniotic epithelial cells, EMSA, ChIP, Luciferase reporter assay; PMID 30753902
- hsa-mir-18a: H4, ChIP; PMID 30257388
- hsa-mir-21: HCT116, Luciferase reporter assay; HeLa;SiHa;C-33A, EMSA, ChIP, Luciferase reporter assay; PMID 34638550, 31427899, 21273303, 26193421
- hsa-mir-23a: PMID 23929433
- hsa-mir-31: PMID 27926494
- hsa-mir-4725: U87-MG, ChIP, Luciferase reporter assay; PMID 29747239
- hsa-mir-551a: MDA-MB-231ZR75, ChIP, EMSA; PMID 30670568
- hsa-mir-7-1: U937, ChIP; PMID 36629882

Regulated microRNAs, direction not stated (1):
- hsa-mir-34a: feedback loop; PMID 27235866
